Organism: Homo sapiens
Source: Rat Genome Database disease ontology annotations
Further genes annotated only to more specific terms: 560
Evidence codes: EXP inferred from experiment

Genes annotated directly (11):
- TP53 (tumor protein p53): EXP from CTD PMID:24747643
- GNRH1 (gonadotropin releasing hormone 1): EXP from CTD PMID:19261682
- GNRHR (gonadotropin releasing hormone receptor): EXP from CTD PMID:19131502
- CTNNB1 (catenin beta 1): EXP from CTD PMID:24747643
- RB1 (RB transcriptional corepressor 1): EXP from CTD PMID:24747643
- CDC42 (cell division cycle 42): EXP from CTD PMID:24747643
- GNAS (GNAS complex locus): EXP from CTD PMID:24747643
- TSHR (thyroid stimulating hormone receptor): EXP from CTD PMID:19131502
- PTGS2 (prostaglandin-endoperoxide synthase 2): EXP from CTD PMID:15492235
- CDKN2A (cyclin dependent kinase inhibitor 2A): EXP from CTD PMID:24747643
- PRKACA (protein kinase cAMP-activated catalytic subunit alpha): EXP from CTD PMID:24747643

Disease: Adrenal Gland Neoplasms
Tumors or cancer of the ADRENAL GLANDS.
Identifier: DOID:9000362
Synonyms: adrenal gland neoplasm; adrenal neoplasm; adrenal neoplasms; neoplasm of adrenal gland; tumor of the adrenal gland
Parent terms: is a Endocrine Gland Neoplasms; is a adrenal gland disease
Child terms with annotated genes: adrenal gland cancer (558); Adrenal Cortex Neoplasms (564)
